Organism: Mus musculus
Source: TargetScan Mouse
Method: predicted from conserved seed matches in 3' UTRs; 8mer sites are usually the strongest, then 7mer-m8 and 7mer-A1

Predicted targets whose best site is 7mer-m8 (12):
Itga6 Cdkn2aip Zfp219 Pou2f1 Ark2c Wwc2 Astn1 Kat6b Epha3 Irs1 Efhd2 Pcdh7

Predicted targets whose best site is 8mer (8):
Cxcl12, Glcci1, Nrarp, Nsmf, Pak5, Prkg1, Ssbp3, Tmem184a

microRNA family: miR-487-3p
